microRNA: mmu-miR-615-3p
Species: Mus musculus
Database: DIANA-TarBase v9

Targets supported by HITS-CLIP (1):
- Lrp6 (low density lipoprotein receptor-related protein 6)

Targets supported by qCLASH (8):
Cavin2, Tmem38b, Ssh1, Tmem245, Grk1, Mtmr9, Fam186a, Camsap2
